Organism: Homo sapiens
Source: miEAA, miRTarBase mature

microRNAs (118):
- hsa-miR-1-3p
- hsa-miR-100-3p
- hsa-miR-1207-5p
- hsa-miR-1225-3p
- hsa-miR-1227-3p
- hsa-miR-1233-3p
- hsa-miR-1233-5p
- hsa-miR-124-3p
- hsa-miR-1245a
- hsa-miR-1273h-5p
- hsa-miR-1343-3p
- hsa-miR-149-3p
- hsa-miR-1827
- hsa-miR-1910-3p
- hsa-miR-194-3p
- hsa-miR-196a-3p
- hsa-miR-219b-3p
- hsa-miR-2467-3p
- hsa-miR-2682-5p
- hsa-miR-302f
- hsa-miR-30a-5p
- hsa-miR-30b-3p
- hsa-miR-30c-1-3p
- hsa-miR-30c-2-3p
- hsa-miR-3122
- hsa-miR-3135a
- hsa-miR-3144-5p
- hsa-miR-3191-3p
- hsa-miR-335-5p
- hsa-miR-34b-5p
- hsa-miR-3612
- hsa-miR-3689a-3p
- hsa-miR-3689b-3p
- hsa-miR-3689c
- hsa-miR-377-5p
- hsa-miR-3913-5p
- hsa-miR-3929
- hsa-miR-409-3p
- hsa-miR-4257
- hsa-miR-4421
- hsa-miR-4476
- hsa-miR-4478
- hsa-miR-449c-5p
- hsa-miR-450a-1-3p
- hsa-miR-4536-5p
- hsa-miR-4537
- hsa-miR-455-3p
- hsa-miR-4652-5p
- hsa-miR-4659a-5p
- hsa-miR-4659b-5p
- hsa-miR-4667-5p
- hsa-miR-4693-3p
- hsa-miR-4695-5p
- hsa-miR-4697-3p
- hsa-miR-4700-5p
- hsa-miR-4728-5p
- hsa-miR-4736
- hsa-miR-4763-3p
- hsa-miR-4793-3p
- hsa-miR-4793-5p
- hsa-miR-485-5p
- hsa-miR-5002-5p
- hsa-miR-506-5p
- hsa-miR-508-5p
- hsa-miR-5196-3p
- hsa-miR-539-5p
- hsa-miR-550b-2-5p
- hsa-miR-5693
- hsa-miR-5699-3p
- hsa-miR-5702
- hsa-miR-579-5p
- hsa-miR-6086
- hsa-miR-6134
- hsa-miR-6499-3p
- hsa-miR-650
- hsa-miR-6511a-5p
- hsa-miR-6512-3p
- hsa-miR-6513-5p
- hsa-miR-6516-5p
- hsa-miR-665
- hsa-miR-6720-5p
- hsa-miR-6731-5p
- hsa-miR-6742-3p
- hsa-miR-6748-3p
- hsa-miR-6778-5p
- hsa-miR-6779-5p
- hsa-miR-6780a-5p
- hsa-miR-6783-3p
- hsa-miR-6785-5p
- hsa-miR-6788-5p
- hsa-miR-6799-5p
- hsa-miR-6806-5p
- hsa-miR-6807-5p
- hsa-miR-6808-5p
- hsa-miR-6810-5p
- hsa-miR-6840-3p
- hsa-miR-6849-3p
- hsa-miR-6852-5p
- hsa-miR-6876-5p
- hsa-miR-6878-5p
- hsa-miR-6883-5p
- hsa-miR-6884-5p
- hsa-miR-6893-5p
- hsa-miR-7106-5p
- hsa-miR-7150
- hsa-miR-7160-5p
- hsa-miR-7162-3p
- hsa-miR-766-3p
- hsa-miR-7703
- hsa-miR-7854-3p
- hsa-miR-7977
- hsa-miR-8079
- hsa-miR-8085
- hsa-miR-8089
- hsa-miR-873-5p
- hsa-miR-887-5p
- hsa-miR-939-3p
- hsa-miR-940

microRNA set: CDCP1
